abnormal hair medulla
Mus musculus, Mouse Genome Informatics, Mammalian Phenotype annotations of single-gene genotypes

anomalies of hair medullary cell formation and arrangement of the innermost core of the hair shaft

Identifier: MP:0003812
Parent terms: is a abnormal hair shaft morphology
Child terms with annotated genes: abnormal hair medullary septa cells (4); abnormal hair medulla air spaces (3)

Genes whose perturbation gives this phenotype (13):
- Dsp (desmoplakin): Dsp<rul>/Dsp<rul> PMID:25659760
- Egfr (epidermal growth factor receptor): Egfr<wa2>/Egfr<wa2> PMID:5142632
- Foxq1 (forkhead box Q1): Foxq1<sa-e1>/Foxq1<sa-e1> PMID:11309849
- Krt17 (keratin 17): Krt17<tm1Cou>/Krt17<tm1Cou> PMID:12050118
- Krt75 (keratin 75): Krt75<tm1Der>/Krt75<+> PMID:17851587; Krt75<tm1Der>/Krt75<tm1Der> PMID:17851587
- Liph (lipase H): Liph<tm1Aoki>/Liph<tm1Aoki> PMID:21857648
- Pkp3 (plakophilin 3): Pkp3<tm1.1Fvr>/Pkp3<tm1.1Fvr> PMID:18079750
- Prss8 (serine protease 8 (prostasin)): Prss8<fr>/Prss8<fr>
- ro (rough): ro/ro
- Sgk3 (serum/glucocorticoid regulated kinase 3): Sgk3<fz-ica>/Sgk3<fz-ica> PMID:16026577; Sgk3<ypc>/Sgk3<ypc> PMID:15871460; Sgk3<tm1Okad>/Sgk3<tm1Okad> PMID:16103225
- Sha (shaven): Sha/Sha<+>; Sha/Sha
- Soat1 (sterol O-acyltransferase 1): Soat1<ald>/Soat1<ald>
- Tgfa (transforming growth factor alpha): Tgfa<tm1Unc>/Tgfa<tm1Unc> PMID:8477445

Further genes annotated to more specific terms (1):
- Zdhhc21 (zinc finger, DHHC domain containing 21)
